DDX39B
Homo sapiens, Harmonizome dataset Pathway Commons Protein-Protein Interactions

DEAD (Asp-Glu-Ala-Asp) box polypeptide 39B. This gene encodes a member of the DEAD box family of RNA-dependent ATPases that mediate ATP hydrolysis during pre-mRNA splicing. The encoded protein is an essential splicing factor required for association of U2 small nuclear ribonucleoprotein with pre-mRNA, and it also plays an important role in mRNA export from the nucleus to the cytoplasm. This gene belongs to a cluster of genes localized in the vicinity of the genes encoding tumor necrosis factor alpha and tumor necrosis factor beta. These genes are all within the human major histocompatibility complex class III region. Mutations in this gene may be associated with rheumatoid arthritis. Alternative splicing results in multiple transcript variants. Related pseudogenes have been identified on both chromosomes 6 and 11. Read-through transcription also occurs between this gene and the upstream ATP6V1G2 (ATPase, H+ transporting, lysosomal 13kDa, V1 subunit G2) gene. [provided by RefSeq, Feb 2011] (NCBI Entrez Gene Database, 7919)

Link: http://www.ncbi.nlm.nih.gov/gene/7919
Set type: interacting protein
Association: protein-protein associations from low-throughput or high-throughput protein-protein interaction data
Measurement: association by data aggregation

Genes (1666):
SF3A1, RPS6KB2, ITGB4, PARP2, MRTO4, NRF1, TFAM, HCFC1, GART, PES1, GMPS, SRSF3, ANXA6, GUF1, SIN3B, PARP4, EIF2S2, FIP1L1, ACTR2, MED16, CLP1, CCT8, PIAS2, UBP1, EED,
SF3A2, SUGT1, NDUFS3, LUC7L3, MAP2K3, ANXA1, ERCC1, RBBP7, RPL35, TXN, RIF1, PSMC4, SRPRA, S100A6, LRRC40, APRT, CCNB1, TPX2, EEF2, RBM10, RPL3, DDX6, TUBB4A, RPS3A, RPSA,
CCAR1, ARF4, NAPA, HBA2, PIN1, MED10, VPS33A, RPS8, DDX19B, KRT14, THUMPD1, FHOD1, HNRNPA2B1, STAB1, SNRPA1, SMARCC1, FLOT1, LARS1, RNMT, EXOC4, NME2, WAPL, DDX47, AURKB, MAGOHB,
LIMA1, AP2M1, RAB2A, CBX3, TOPBP1, UBE3A, MPP2, PDHA1, ARCN1, NELFB, HDAC2, KNL1, SUPV3L1, C1orf35, GNB1L, MED31, SRP68, CLTC, CCT3, RPL22, EEF1A2, LIMS1, NTPCR, POLR2H, STAG2,
DHX30, CD44, PPIE, AFG2A, UCK2, NAA15, NELFA, QKI, KIF2C, HNRNPH3, TFG, HTATSF1, CCT2, ATP5F1C, HIP1, CDK19, TUBGCP4, BRCA1, ZC3HC1, PLEC, DOCK8, DAPK3, RPL7A, MAPK1, GLUD2,
NCAPD2, SRRM2, EIF3K, ERP29, BABAM1, RPS20, RHOC, BLVRB, MYL12A, VAV2, ATP5ME, ITGB1, HSPA1B, MED9, ITSN2, UBE2M, RPS12, BRD7, ARPC3, DNM2, SAP18, PAK4, GTF3C2, TUBGCP2, HSPA5,
HSDL2, EDC4, CMSS1, UQCRC2, RBBP4, ZZZ3, ANLN, PABPN1, KIF5B, TTN, PLK1, TFB2M, DDX18, SRSF1, TXNL1, HPF1, PPP1R9B, RAP1B, PKN2, RPS5, NAA38, MIF, ATP5F1B, KPNB1, PTBP3,
MDC1, CNP, EXOSC6, UBD, DNTTIP1, HK2, SMARCA5, KIF4A, SNRPF, EIF3C, BUB1, TTF2, STAU1, CAMK2D, POLR3A, NDC80, SND1, DNM1L, RPS18, POLR2E, WDR74, PSMC1, PYM1, LYPLA2, H4C6,
ESF1, MED12, HARS1, LSM3, OXSR1, PRKDC, RBM39, SRM, HIP1R, RAE1, MED24, ERLIN1, EXOC5, METTL1, PIK3R4, SCIN, TNPO1, TUBG1, FERMT1, SMCHD1, CCDC124, PUM2, HDLBP, TCP1, NCBP2,
HSPA1L, SEC24C, GEMIN6, DDX50, SERPINA12, TOX4, CCM2L, CWC22, TRA2A, TOP1, CPSF1, PRRC2C, HNRNPC, ZC3H15, XRCC5, S100A8, SARS1, ZNF335, PRDX6, TPR, ZNF462, TRIM28, WIZ, TERF2, RBBP6,
NCBP1, GPI, SSB, WDR5, TPM2, MYO1C, HNRNPH1, DNAJC13, LONP1, PRPF3, LRRC1, ATIC, PSMD3, TOP2A, GSTK1, PTPN11, VPS33B, TUBB4B, MAP2K7, MED29, VTA1, GANAB, PDCD6, RUVBL2, FANCE,
POLE, GEMIN5, THOC6, EPS15, DDX20, C10orf90, ARHGEF2, EIF3F, UBAP2L, POLR2D, MED28, PCMT1, CTNND1, SLC25A3, FLII, ACTG2, ATAD3A, SPAG17, ABCF3, EHHADH, RCC2, MYO1B, AFG2B, MRPS23, METTL13,
SLC2A1, TUBB, AP3B1, DDX42, CLASRP, EPB41L3, ANXA3, RAB10, UGDH, ILF2, ZC3HAV1, TIMM50, ARGLU1, CDC40, MAGEE2, UBA1, PDIA3, CLPX, ANXA2, SP3, EPS8L2, NFKB2, BZW2, DUT, LYPLA1,
DDX39A, CAPZB, CTNNB1, PPP3CA, COPA, H2AC7, MYH10, MICU1, ANAPC5, GSPT1, S100A10, GSTM3, VCAM1, PSMA7, DOCK5, ZNF326, RFC1, DECR1, NFIC, NR2F1, MRPL19, NUP155, FH, SETX, ZRANB2,
PRDX5, CALR, HADHB, COPB2, RPL30, SDHA, XPO6, DDX4, MAP4K4, RPL27A, CTSD, COPB1, MAN1B1, MRE11, DNMT1, GLS, FARP1, CCT5, PTPN23, EIF3A, VAMP8, EIF4H, DDX19A, GALK1, YARS1,
MAPRE1, MORF4L1, STAT3, IMMT, POLR2B, CHTOP, RAD50, BSG, CANX, THOC3, PPP2R1A, TBL1XR1, KARS1, PICALM, RPS27, KRT7, ITPK1, ZCCHC10, POP5, PABPC4, GAPDH, MDH2, PGK1, HNRNPM, MED15,
PAWR, MED26, EIF3L, SPEN, DYNC1H1, NF1, CWF19L1, DAZAP1, VAV3, SRPK1, TRMT2A, SRSF4, PSIP1, NPM1, GPKOW, THYN1, ASCC3, MEMO1, EHMT2, CTNNA1, DDX1, CDK9, AP2B1, USP48, ATM,
HNRNPCL1, RACGAP1, ANXA7, RBM7, ORC2, ARHGEF1, MED11, MAGED2, RPAP2, PGAM5, MLH1, MORF4L2, ADD3, IPO4, RALY, ANXA5, ZNF638, TAOK1, MATR3, POLR2F, ACSM3, BCAS2, SEM1, PHF5A, NACA4P,
S100A2, UHRF2, RPL21, DDX3X, MYO6, YLPM1, CDK8, PTBP1, LUC7L, MSH6, FANCD2, SAP130, QARS, ATF2, TTC9C, MED4, NMT1, COPS6, MYH14, KDM1A, LUZP1, DARS1, ACLY, TUBB3, CCT7,
SMARCC2, NCOR1, HAX1, GATAD2A, ACOT9, NUP188, IMP3, STMN1, SPECC1L, ATP2A3, KRT6A, UBR4, DST, YEATS2, RPLP0, NACA, NONO, GRB2, PDLIM7, LMNA, APOE, DBR1, DDX55, EEF1D, TRIM21,
ETV6, ALDH18A1, CPSF7, SVIL, RPL10A, POLR2G, NME1, ESD, ERCC6L, S100A11, TUBB2A, HBZ, HDAC1, AARS1, RPS2, LSM7, RAC2, VARS1, TUBA4A, EXOSC4, TFCP2, CSNK2B, XRCC6, EWSR1, DDX54,
MED1, DNAJC14, CWC15, LARP1, RIOK1, PSMB1, HP1BP3, BCAP31, CCT6A, NOP56, CTTN, EPN1, RPL13, RPL10, GTF2B, NSF, PSMA1, ARFIP1, VPS35, RAB7A, EIF5B, PSTPIP2, NACC1, TRMT6, SMC1A,
HNRNPDL, RPL6, STIP1, ATXN2L, POLDIP3, NUP214, ERO1A, CDK3, SGPL1, MARK2, SEC23B, TTLL12, HNRNPH2, TPM1, EIF2B4, CPSF2, DOCK2, GNAS, H1-5, DNAH1, PARVA, PPP1CA, ITPR3, PDCD6IP, RPL11,
HBS1L, HELLS, CHEK1, SLC3A2, ELF2, H2BC9, ERAL1, CS, DDX52, SMARCD1, GSR, NOC4L, HUWE1, TAF15, TCERG1, RPS21, SQOR, MAGOH, FARSB, MED19, RPL13A, FMR1, RPL23A, MSH2, TFPI,
SRPK2, DPF2, NR2C2, SPECC1, BRD4, GEMIN4, MYG1, RPLP2, ENAH, PPIH, KIF21A, MED21, TWF1, RPL23, CLTA, PA2G4, RAVER1, VRK1, ORC3, LDHB, YBX1, POLE2, BCLAF3, ADAMTSL4, RPS15A,
SYNPO, IK, CHCHD3, EEF1E1, KRT8, ACTG1, U2AF2, HSPH1, DHX38, ARID2, SSBP1, ELL2, NUP210, UBL4A, DOCK1, PUM1, SMAD4, H1-2, USO1, P4HB, RANBP2, RPL28, CACYBP, RNF17, POLR2J,
DNAJA3, EIF3E, MOGS, BCL7C, POLR3D, SCYL2, PRPF19, LRWD1, TJP1, TUBB6, PCM1, ABLIM3, CPNE3, THOC7, ILK, SNRPD2, AHNAK, CNOT12, USP10, CALM1, PDIA6, CLASP1, ARAP1, PHB1, MVP,
TARS2, NARS1, APEX1, RANGAP1, MED30, ACADVL, TUBA1B, SEC31A, SRSF7, NGEF, RPL24, BRD2, AK2, AFDN, PNN, NOL8, BRIX1, USP39, CSE1L, CHERP, SUZ12, SENP3, AP1B1, NELFCD, UBE2S,
LSM14A, TRAP1, KRT9, RBM14, BUD13, TMOD3, TUBGCP3, SEC23A, XRN2, SNRPB, GSN, PPIL1, UHRF1, DDX41, SFI1, HBG1, ZHX3, PPP1R12A, MCM3, SMC3, IGF2BP3, DYNC1LI1, LAS1L, EIF4A2, OAT,
UMPS, ZC3H14, HSPA6, MED22, UNC45A, GRB7, TLN1, PAICS, ZBTB7C, MTCL3, ATP5PO, ITGA5, YTHDC2, TMPO, RPL18A, MARS1, BAG2, THRAP3, MED8, PCBP1, ELAVL1, BYSL, GATAD2B, HSPA4, DNAJC9,
SDHB, PFKM, SIN3A, IGF2R, NOLC1, SF3B3, CYCS, CLINT1, TSN, CNOT1, TANC2, PFKP, UBE2N, PSMB2, HSP90AB1, SHOC2, SNRNP200, TARS1, CHCHD1, CFL2, MCM5, BASP1, MAP7, PRMT1, MYO15B,
AP2S1, GOLGA7, RBMX, RPL18, PRDM16, SCRIB, XAB2, UQCRC1, IGHG1, INF2, COPS5, PSMD2, FBL, RPL8, STON2, NXF1, ANP32B, CHMP2A, U2SURP, DHX15, ZBTB9, NUP93, ARID1A, SERBP1, MIDEAS,
RUVBL1, CAPG, SRSF9, SF1, NIBAN2, EIF3H, NR5A1, EIF4B, LENG9, TRRAP, PIP4K2A, MDN1, MED23, RPS6, SMU1, PSMC5, SNUPN, LMO7, DLST, HBG2, HDAC6, NOP58, COPS3, IPO5, AHCTF1,
SRP14, CYB5R4, PRKCI, EXOC7, ARRB1, TRMT1L, H2BC7, IMPDH2, PPM1D, RPS10, U2AF1, TKT, PAXIP1, PDCD10, TERF2IP, RPL15, TOMM34, RAI14, SEH1L, MLKL, POP4, FXR1, SCAP, ACAT1, VCP,
ACO2, LRRC47, GTPBP10, SUMO1, ZC3H13, RTCB, KRT2, TXNDC5, RAB35, HNRNPK, PELO, HSPA9, ARPC4, GTPBP4, PKNOX1, BARD1, ARF1, MPHOSPH10, TMEM214, RPL19, PAFAH1B3, VDAC1, IARS1, SMN2, TIMM9,
RCOR1, TIA1, C11orf68, HEATR1, RPL36, EIF3G, DIS3, PSMD12, MAP2K4, LSM4, CD59, ARPC5, ACTN4, THOC5, PSMC3, SARNP, ATR, NCAPG, C1QBP, KMT2D, MYO3B, SEPTIN7, PCBP2, RPL26, GPS2,
PAK1, PPIB, PPP1CB, MED7, PUS1, IPO9, PFKL, EIF2S1, MPRIP, ALMS1, HNRNPL, ANKHD1, CHCHD6, RAB11A, SF3B2, BOLA2, TFCP2L1, ABT1, MACROH2A1, AURKA, ARL2, RPS19, KRT1, SSRP1, WRNIP1,
RRP12, UBE2NL, HIRA, DDX3Y, RPS7, RAP2B, HLTF, EFTUD2, EHMT1, LRRC59, USP24, LMNB1, SNX2, IPO7, SNRPC, MED13L, NIPBL, SRSF5, TMED10, GRWD1, SHMT2, EXOC3, CDC27, PGD, KTI12,
STRAP, PCNT, PURA, NUCLEOLIN, EIF5A, ARFGEF2, CLPB, EIF2D, ADNP, ERH, EIF3D, CDK12, RARS1, ACTN1, H2AC19, NFATC2, PUF60, DDX46, NR2F6, POLRMT, RAN, CHD3, DHX16, FERMT3, TFAP4,
ZC3H4, NUP153, VIM, FASN, HAUS7, CCNT1, INTS6, HKDC1, NRG1, PIP, DCTN2, AKR7A2, TRIP13, MED25, RPL12, RSL1D1, RBM4, CDC23, SMC4, TRIP12, DIDO1, CSK, PHGDH, AFF4, CBL,
CYC1, DUS3L, HEXIM1, ATRX, PSPC1, HSPE1, NME2P1, CBLB, PSMC6, TNFAIP2, KRT18, IST1, NUMA1, FN1, CLIC1, PELP1, EIF4A1, PEG3, MED27, EXOSC10, FEN1, SYK, SMARCA2, PUS7, SEPTIN9,
RFX1, RANBP1, AP2A1, POLR2I, DKC1, SDCBP, RPL26L1, SNW1, EIF4E, YWHAB, S100A7, XPO1, ITGA2, PSMD11, PSMD9, VPS36, GSTP1, STK24, INTS1, DARS2, ZC3H11A, CDC20, IL7R, NOP2, CDC5L,
RPS25, GTF3C4, FLNB, PTPN1, PLOD1, ALPP, SAR1B, ACIN1, TAOK2, RPL5, OLA1, SLC25A13, MYBBP1A, MRM1, SF3B5, STOM, SLC25A4, SMC2, HNRNPAB, RPS29, EXOC1, PPIF, GTF2E1, PI4KA, TSLIG3B,
GMFB, SRPK3, THOC1, MTREX, SNAPC4, ROCK2, MELK, PARP1, RNF32-DT, SNRPE, POP1, SPATS2L, EML4, CSDE1, BCLAF1, EGFR, BUB1B, PPFIA1, CLOCK, LDHA, BMI1, MTDH, SMARCE1, CIRBP, GOT2,
FYTTD1, PRPF31, INO80E, ALPG, RPA1, AKAP8, MED6, EEF1A1, SRP72, MACROD1, PFN1, SNX12, POLR2C, PMVK, RBM17, CPSF6, RAB14, UBL5, PPP1R10, HIPK2, KANSL1, MYDGF, VCL, MISP, SNRPB2,
WDR33, TAF12, CCT4, PPIA, HNRNPUL1, PARVB, CDKN2AIP, KHDRBS1, KPNA1, MBD3, MED13, TUBA3E, RPL7, DDX5, KRT19, GCN1, DYNC1LI2, SCAF1, ALYREF, ZNF281, ARPC1A, THAP1, CAD, TCOF1, DDX17,
SPTBN1, GNB2, SUB1, HDAC5, HSPD1, RAB2B, RPP30, XPO5, H2AC1, PBXIP1, BTAF1, VASP, CDK2, SFPQ, IGF2BP2, BAZ1A, FSCN1, TYMS, TUFM, PSMD1, MED12L, VAPA, NOP9, PBRM1, PSMD13,
TUBA1C, SPATA7, OCIAD2, EIF2S3, EEF1G, HNF4A, ESRRA, HEXIM2, RBM15, CBR1, ZYX, KRT17, DES, ZHX1, SAFB2, TAF9, POLR1C, LSM6, MDM2, PTBP2, NCAPH, SOS1, KIDINS220, PLS3, RBM45,
ACP1, GTF3C3, VPS51, HSD17B10, SRSF6, SNRNP70, BLM, CORO1B, FANCA, PEG10, DNAJA2, GTF2I, STAT5B, YY1, GTPBP1, PRPF40A, ENO1, CNOT3, SRSF12, ELP1, MYL6, DHX9, H3-3A, PRDX3, HNRNPA1,
PYCR1, ZNF787, RXRB, UPF1, EMD, HARS2, CSTF3, KHSRP, YEATS4, ATP1A1, CASC3, EPPK1, DNAJA1, H3-4, G3BP2, INTS13, ESYT1, RPS13, GP1BB, STAG1, ITGA4, DMAP1, ABCF1, PIK3R2, CPSF3,
ACTR1A, SP1, EIF3B, RNPS1, HSP90B1, RNF130, TAF5L, VARS2, INTS12, RPS6KA4, HSP90AA1, HTRA1, HNRNPD, GTF3C5, MAP2K2, EEF1B2, NR2F2, TRUB1, TRMT112, DDB1, SHC1, ACTR3, COPG1, CCDC9, GNA14,
ARF3, SF3A3, SMURF2, CPSF4, RPS28, RTCA, MBD2, PLRG1, USP7, MCM4, TRMT61A, AQR, WDR18, EHD1, INPPL1, TRIM25, RAD18, PPID, POGZ, DDX21, CABIN1, TUBB1, TPM3, SART1, EPS15L1,
SNRPD3, CUL1, H3C2, NSUN2, TJP2, NEXN, ANAPC7, PRPF8, PPIG, CALU, AIMP2, GRPEL1, MBNL1, RFX5, SCAF4, PDIA4, GNAI3, RAD21, H1-4, RPL32, NUF2, TIAL1, DDX31, EEF1A1P5, POLR3E,
PRCC, EHD4, RPL27, SART3, SYMPK, HNRNPU, CHD4, PPA1, RBM8A, PCF11, SAMM50, LGALS1, H2BC13, RFC4, NUP107, CAPNS1, API5, DRG1, RBM42, DDX23, HNRNPF, TARDBP, PRKAG1, DSP, RPS9,
DROSHA, UCHL5, H1-10, SMARCA4, ILF3, EMG1, MYH9, RNF2, PPP6R3, STRN4, RBBP5, RPS26, RPS16, EIF4A3, PNP, SRSF11, EIF4G2, NSUN5, RBM12, YES1, POLD1, SRP9, USF2, CSNK2A1, SRRT,
PRP4K, EBNA1BP2, SCAF8, ATP2A2, THOC2, HSPB1, TDG, PPT1, FUBP3, USP9X, DNALI1, SUPT16H, MED20, HMGB1, SMARCAD1, NUDC, SRSF8, YWHAZ, POLR2A, APBB1IP, NBN, DEPDC7, HNRNPLL, COASY, NAT10,
SRP54, ZBTB7B, HADHA, ANKRD17, DDOST, KIFBP, RCN1, SRSF2, SNRPA, YTHDF2, IQGAP1, HK1, NDRG1, SF3B1, HBD, HBE1, PGAM1, RTN4, ABCE1, FAF1, TRA2B, RFC3, RPS4X, SERPINH1, RAC1,
SRRM1, UACA, BUB3, MED17, DNAJC7, CAP1, PRDX4, HIC2, RPN1, LDLRAP1, LSM2, CORO1C, FKBP4, UBA5, DIAPH1, ANAPC1, CAPRIN1, RPS24, MED14, RPP38, SPTAN1, SLC25A12, NARS2, PRMT5, APMAP,
NAV3, ACTL6A, WDR1, YBX3, TFRC, TASOR2, UPF3B, POLR3C, UBN1, HSPA12A, GOLGB1, UBTF, GSTM1, COPG2, FLNC, PPP2R1B, SNRPD1, HNRNPA0, ATP5F1A, RING1, POLR2L, TLN2, INTS3, RPS23, SON,
VPS54, FASTKD2, HNRNPA3, PSMA4, AHCY, IGF2BP1, MACC1, HS2ST1, TTK, CDC73, MTA3, UBR5, SHROOM3, UBE2Q1, DNAJB11, VDAC3, FLNA, ASF1A, ASS1, MRPS12, NUP37, CTBP1, HMGB2, UBC, SREK1,
SSUH2, LRPPRC, RPS4Y1, MAP4, VDAC2, KRT16, ME2, ANAPC2, FUBP1, BID, AIMP1, NDUFS1, CAPZA1, UBB, CHD1L, KIF27, YWHAG, MTA2, NFIA, EEFSEC, AIFM1, SRSF10, BRD8, YWHAE, RPL35A,
PKP3, UPF2, PABPC1, PRPF6, PHB2, CRNKL1, DIAPH3, RPL31, NUDT21, HNRNPR, HSPA8, DPY30, SEC31B, LRRFIP2, ETF1, RPS11, CHD7, LSM1, TPM4, MAD1L1, GLRX3, SLC25A5, CHMP4B, DYNLL1, PFDN2,
MACF1, SAFB, CHD8, HMGB3, RTRAF, MYO18A, ZBTB7A, MCM2, ALDOA, EXOC2, DLD, PKM, RPS17, CAND1, CSNK1A1, RPL38, ARF5, SNRNP40, EIF3I, PWP1, CDC16, TPI1, SNX3, MYO1A, TBC1D15,
TSR1, WDR36, TUBA1A, CHD9, TMX1, ABLIM1, ARPC2, FUS, EIF4G1, CNBP, KIF11, PSMC2, RBM3, MRPL43, DHX8, BZW1, GTF3C1, CFL1, EPRS1, EXOSC9, NCOR2, ACTB, G3BP1, YTHDC1, PRDX2,
INTS8, SFN, DHRS2, DTYMK, CRKL, CTSH, TSG101, NQO1, CDK1, SRP19, CAPN1, SMARCB1, ANXA11, MTHFD1, GULP1, CKAP5, NDUFA2, CHRAC1, GNB3, TSLIG3A, FANCI, RCC1, PSME3, CD2AP, SF3B4,
MCM7, COLGALT1, TACSTD2, RFC2, CARD10, RPS3, RBM22, ACTC1, ASPH, MED18, WWOX, PPP1CC, RPL17, PECR, LUC7L2, CNOT10, PCNA, RPS14, RPL4, MARCKS, SQSTM1, CCNC, GSDME, AHSG, SLIRP,
ECT2, KPNA2, TAGLN2, SRI, PRDX1, PTGES3, HMGA1, DBN1, UTP18, KIN, DCTN1, CTCF, RFC5, SFXN1, SYNCRIP, RACK1
